# Rac protein signal transduction

Organism: Canis lupus familiaris
Source: Gene Ontology annotations
Aspect: biological process
Evidence codes: IBA biological aspect of ancestor; IEA electronic annotation

An intracellular signaling cassette in which a small monomeric GTPase of the Rac subfamily relays a signal.

Genes annotated directly (4):
- GARRE1 (granule associated Rac and RHOG effector 1): involved in, IBA; IEA
- NISCH (nischarin): involved in, IBA
- RAC1 (Rac family small GTPase 1): involved in, IBA
- RHOG (ras homolog family member G): involved in, IBA

Genes annotated directly: involved in, IEA (7):
- DOCK7 (dedicator of cytokinesis 7)
- CDH13 (cadherin 13)
- NCKAP1 (NCK associated protein 1)
- AIF1 (allograft inflammatory factor 1)
- DOCK5 (dedicator of cytokinesis 5)
- WASF1 (WASP family member 1)
- FARP1 (FERM, ARH/RhoGEF and pleckstrin domain protein 1)

Identifier: GO:0016601
Synonyms: Rac mediated signal transduction
Parent terms: is a small GTPase-mediated signal transduction
